Organism: Homo sapiens
Source: Harmonizome dataset DISEASES Text-mining Gene-Disease Association Evidence Scores
Set type: disease
Association: gene-disease associations from automated text-mining of biomedical literature
Measurement: association by text-mining

Genes (16):
PDCD5, MIR96, STC1, MIR31, MTDH, TNFRSF10B, NTS, GRP, SST, CCK, PIGF, CALM3, CALM2, CALM1, MTOR, SMUG1

Gene set: intestinal neuroendocrine benign tumor
